negative regulation of Notch signaling pathway
Homo sapiens, miEAA, miRPathDB GO Biological process mature

microRNAs (14):
hsa-miR-133b, hsa-miR-22-3p, hsa-miR-328-5p, hsa-miR-4757-3p, hsa-miR-6887-5p, hsa-miR-6885-5p, hsa-miR-125a-5p, hsa-miR-126-3p, hsa-miR-637, hsa-miR-491-5p, hsa-miR-27a-3p, hsa-miR-6795-5p, hsa-miR-27a-5p, hsa-miR-206
